Biliverdin reductase A (BLVRA)
Therapeutic Target Database, successful target

Gene: BLVRA
Synonyms: Biliverdin-IX alpha-reductase; BVR A; BVR; BLVRA; BLVR
Class: CH-CH donor oxidoreductase
EC number: EC 1.3.1.24
Function: Reduces the gamma-methene bridge of the open tetrapyrrole, biliverdin IX alpha, to bilirubin with the concomitant oxidation of a NADH or NADPH cofactor.

Drugs by highest clinical status
Approved: Ursodeoxycholic acid (activator)
Investigative: Nicotinamide-Adenine-Dinucleotide (inhibitor)
